Organism: Mus musculus
Source: Alliance of Genome Resources disease annotations
Evidence codes: IEA electronic annotation

Associated genes (3):
- Ren1 (renin 1 structural): implicated via orthology, IEA based on REN (Hsa)
- Ren2 (renin 2 tandem duplication of Ren1): implicated via orthology, IEA based on REN (Hsa)
- Actb (actin, beta): marker via orthology, IEA based on ACTB (Hsa)

Disease: hand, foot and mouth disease
A viral infectious disease that results in infection located in skin, has material basis in Enterovirus A (Enterovirus alphacoxsackie), which are transmitted by contaminated fomites, and transmitted by contact with nose and throat secretions, saliva, blister fluid and stool of infected persons. The infection has symptom fever, has symptom poor appetite, has symptom malaise, has symptom sore throat, has symptom painful sores in the mouth, and has symptom skin rash on the palms of the hands and soles of the feet.
Identifier: DOID:10881
Synonyms: Hand, Foot, Mouth Disease; HFMD; vesicular stomatitis and exanthem
Parent terms: is a Coxsackievirus Infections; is a viral infectious disease
